Organism: Mus musculus
Source: MSigDB 2026.2.Mm, GO biological process

Members (11):
- Ankle1 (ankyrin repeat and LEM domain containing 1)
- Braf (B-Raf proto-oncogene, serine/threonine kinase)
- Dpf2 (double PHD fingers 2)
- Flt3 (FMS-like tyrosine kinase 3)
- Jam3 (junction adhesion molecule 3)
- Kit (Kit proto-oncogene receptor tyrosine kinase)
- Mlf1 (myeloid leukemia factor 1)
- Runx1 (runt related transcription factor 1)
- Slc37a4 (solute carrier family 37 (glucose-6-phosphate transporter), member 4)
- Spi1 (Spi-1 proto-oncogene)
- Tet2 (tet methylcytosine dioxygenase 2)

Gene list: GOBP_MYELOID_PROGENITOR_CELL_DIFFERENTIATION
myeloid progenitor cell differentiation
Exact source: GO:0002318
